Set: PMC9816522-41392 2022 1291 MOESM2 ESM.docx-1-Down-regulated Proteins
Species: Homo sapiens
Database: Enrichr library Rummagene signatures
Study: PMC9816522
Set type: gene sets mined from supplementary tables of open-access papers
Resource: https://rummagene.com/

Labelled down (279):
VPS51, NECAP2, RPL15, EPHX2, RPP30, LYRM4, BRINP1, EIF6, PSMB6, RAB17, ITGA3, RPS16, ADAM11, GRSF1, NOMO3, GOLGA7B, SCFD1, CHP1, VPS26B, PLCL2, PGS1, CDK5RAP3, IRGQ, LNPEP, TAF9,
ATP9A, BRINP2, ADSL, AGRN, DCXR, NUDCD2, DCPH1, NTMT1, EBNA1BP2, UPF1, GUCY1A2, DNAJB11, PAK5, CHCHD6, BTN2A3P, PKP4, SUOX, ANXA4, DOCK3, TESC, MBLAC2, BCAN, RPS28, HUWE1, LRFN3,
TRAPPC6B, GRIN2A, COMMD2, RAB2A, LRP1B, MKLN1, ATP5F1E, RIMOC1, MESD, ZYG11B, MRPS34, WDR11, PSMB5, MT-ND5, DCPS, RAB4B, CISD2, NUDT16, BLTP1, MON2, INPPL1, TSC2, MFN1, AP2A1, FSCN1,
PCDH10, LRP1, COMMD5, WASHC2A, VPS26C, EGFR, SCLY, GOT2, NECTIN1, LUM, ALKBH4, MTM1, NOMO1, TOMM7, NOMO2, INPP4A, RPL26, RPL13, FAM81A, NCAN, DOCK5, ERP44, SLC4A10, CYTH2, AP2M1,
SRP68, NIPSNAP3A, ATP2C1, PGAM5, ASRGL1, PPP1R12C, SERPINC1, RPL13A, C9, CACNA2D3, SLC12A5, MRI1, ATP5F1EP2, GHDC, PLCB1, NENF, ANKH, CTBP1, LDAH, LRRC7, IQGAP1, DHRS11, KSR1, PCYOX1L, PRRT3,
ADAM23, TRIO, AGO1, MRPL19, EIF3M, GPR37L1, KCNAB1, VWA5A, SLC4A8, CCDC47, TMEM132A, BTN2A1, PHF20L1, EDC4, GRIN1, MKRN2, RTN4R, ARHGEF4, COPS7A, PSMD5, NIPSNAP3B, TM9SF4, PMM1, RPL35A, NRXN1,
PGM2L1, CACNG3, MCTS1, CNOT1, RPL7, ATG5, GFRA2, ULK3, LRRC75A, INPP5F, EXOSC6, UBL4A, SELENOM, EXOC4, REEP6, VPS35L, MCU, HECW2, WASF3, KNDC1, WDR91, BZW2, SLC60A1, PRDX4, WASHC2C,
CARHSP1, ITIH5, KCTD12, GSS, TMEM201, RFTN1, LSM3, VPS41, ARHGEF12, TMEM50A, GRM3, SMC1A, TM7SF2, TMEM9B, TRAPPC1, MRTO4, FAM234B, CDK18, LRG1, CA11, ATP5F1A, HEXB, PIGS, PSMA4, LZIC,
CRTAC1, ARFIP2, SERPINI1, THBS1, HARS1, TIGAR, ACOT1, DNAJC12, TMPPE, RASGRP2, LIN7B, MVD, ADCY1, SPON1, CDH20, TBC1D13, COMMD10, MAL2, LINGO1, ANXA11, ADGRL3, OPHN1, GCDH, CHD4, CDH6,
CAMSAP2, SSB, BTN2A2, NUP210, RACK1, PDXP, NRP2, LYZ, ACOT2, RPL26L1, RILPL1, CETN2, CPNE5, SOD3, SNRPD2, PLA2G4C, LUC7L3, ADRM1, NSFL1C, SKIC2, TSN, PDE4DIP, PTPRD, RABGGTA, RRAGC,
ZNRD2, NDUFAF3, TRIM46, GRM2, CD38, DENND4B, SLC30A3, CAVIN1, EIF2B5, RPS14, PPM1F, SYNJ2BP, TAOK2, CLSTN1, SLC6A7, CCT5, STX8, ERO1A, EEA1, CREG1, PGRMC2, EVI5L, GNS, PP2D1, KCNA2,
DPP10, TTC38, KCTD21, MAP4K4
